# meningococcal meningitis

Organism: Homo sapiens
Source: Alliance of Genome Resources disease annotations
Evidence codes: IAGP association of genotype and phenotype; IEA electronic annotation; IMP mutant phenotype

A bacterial meningitis that has material basis in Neisseria meningitidis infection.

Associated genes (7):
- CD46 (CD46 molecule): implicated, IMP PMID:12869763
- MARCO (macrophage receptor with collagenous structure): marker via orthology, IEA based on Marco (Rno)
- MMP13 (matrix metallopeptidase 13): marker via orthology, IEA based on Mmp13 (Rno)
- MMP9 (matrix metallopeptidase 9): marker via orthology, IEA based on Mmp9 (Rno)
- NOD2 (nucleotide binding oligomerization domain containing 2): implicated, IAGP PMID:23691182
- TLR2 (toll like receptor 2): implicated, IAGP PMID:23691182
- TLR4 (toll like receptor 4): implicated, IAGP PMID:23691182

Identifier: DOID:0080176
Synonyms: meningococcic meningitis
Parent terms: is a Meningococcal Infections; is a bacterial meningitis
